GO term: tau-protein kinase activity
Species: Danio rerio
Database: Gene Ontology annotations
Description: Catalysis of the reaction: ATP + tau-protein = ADP + O-phospho-tau-protein on serine and threonine residues.
Identifier: GO:0050321
Synonyms: [Tau protein] kinase activity
Parent terms: is a protein serine/threonine kinase activity
Aspect: molecular function
Evidence codes: IBA biological aspect of ancestor; IEA electronic annotation

Genes annotated directly (3):
- brsk2b (BR serine/threonine kinase 2b): enables, IEA; IBA
- gsk3ba (glycogen synthase kinase 3 beta, genome duplicate a): enables, IEA; IBA
- gsk3bb (glycogen synthase kinase 3 beta, genome duplicate b): enables, IEA; IBA

Genes annotated directly: enables, IBA (7):
- mark2a (MAP/microtubule affinity-regulating kinase 2a)
- mark2b (MAP/microtubule affinity-regulating kinase 2b)
- mark3a (MAP/microtubule affinity-regulating kinase 3a)
- mark3b (MAP/microtubule affinity-regulating kinase 3b)
- mark4a (MAP/microtubule affinity-regulating kinase 4a)
- mark4b (MAP/microtubule affinity-regulating kinase 4b)
- sik3 (SIK family kinase 3)

Genes annotated directly: enables, IEA (6):
- prkaa1 (protein kinase, AMP-activated, alpha 1 catalytic subunit)
- brsk1a (BR serine/threonine kinase 1a)
- gsk3aa (glycogen synthase kinase 3 alpha a)
- mark1 (MAP/microtubule affinity-regulating kinase 1)
- brsk2a (BR serine/threonine kinase 2a)
- brsk1b (BR serine/threonine kinase 1b)
